# NEDD8 activating enzyme activity

Organism: Rattus norvegicus
Source: Gene Ontology annotations
Aspect: molecular function
Evidence codes: IBA biological aspect of ancestor; IDA direct assay; IEA electronic annotation; IMP mutant phenotype; ISO sequence orthology

Catalysis of the initiation of the NEDD8 (RUB1) conjugation cascade.

Genes annotated directly (2):
- Uba3 (ubiquitin-like modifier activating enzyme 3): contributes to, ISO | enables, IDA PMID:11818503; IMP PMID:11818503; IEA; IBA; 1 more
- Nae1 (NEDD8 activating enzyme E1 subunit 1): contributes to, ISO | enables, IEA

Identifier: GO:0019781
Synonyms: RUB1 activating enzyme activity
Parent terms: is a ubiquitin-like modifier activating enzyme activity
